Organism: Homo sapiens
Source: Probes & Drugs

Targets (5):
- MAPT (microtubule associated protein tau): biochemical pActivity 4.65
- HTT (huntingtin): biochemical pActivity 6.25
- RORC (RAR related orphan receptor C): biochemical pActivity 5.25
- KDM4E (lysine demethylase 4E): biochemical pActivity 4.4
- ALDH1A1 (aldehyde dehydrogenase 1 family member A1): biochemical pActivity 4.45

Compound: PD230831
